GO term: sugar-phosphatase activity
Species: Aspergillus nidulans FGSC A4
Database: Gene Ontology annotations
Description: Catalysis of the reaction: sugar phosphate + H2O = sugar + phosphate.
Identifier: GO:0050308
Synonyms: sugar-phosphate phosphatase activity; sugar-phosphate phosphohydrolase activity
Parent terms: is a carbohydrate phosphatase activity
Child terms with annotated genes: fructose-2,6-bisphosphate 2-phosphatase activity (2); trehalose-phosphatase activity (2); fructose 1,6-bisphosphate 1-phosphatase activity (1); fructose-2,6-bisphosphate 6-phosphatase activity (1)
Aspect: molecular function
Evidence codes: IBA biological aspect of ancestor

Genes annotated directly (1):
- ANIA_01216 (glycerol-1-phosphatase gppA): enables, IBA

Further genes annotated to more specific terms (6):
ANIA_10533, ANIA_10563, ANIA_10824, ANIA_10844, fbp1, orlA
